Organism: Homo sapiens
Source: Harmonizome dataset CTD Gene-Chemical Interactions
Set type: chemical
Association: gene-chemical associations by manual literature curation
Measurement: association by literature curation

Genes (8):
CCND1 CCNE1 CD36 CDH1 CDKN1A GDF15 KLF4 KLK3

Gene set: netoglitazone
Link: http://ctdbase.org/detail.go?type=chem&acc=C115174
